Organism: Homo sapiens
Source: miEAA, NPInter mature

microRNAs (12):
hsa-miR-145-3p hsa-miR-146a-3p hsa-miR-146b-3p hsa-miR-15b-5p hsa-miR-182-3p hsa-miR-194-5p hsa-miR-365a-3p hsa-miR-365b-3p hsa-miR-5195-3p hsa-miR-652-3p hsa-miR-7153-5p hsa-miR-744-3p

microRNA set: RPS6
